Organism: Homo sapiens
Source: Harmonizome dataset Pathway Commons Protein-Protein Interactions
Set type: interacting protein
Association: protein-protein associations from low-throughput or high-throughput protein-protein interaction data
Measurement: association by data aggregation

Genes (594):
A2M, ACADM, ACOX1, ACTA2, ACTB, ACTBL2, ACTN1, AGL, AGO1, AGO2, AGO3, AHCY, AHNAK, AIFM1, ALB, ALDH1B1, ALDH2, ALDH3A2, ALDH9A1, ALDOC, ALYREF, AMPD1, ANK2, ANXA1, ANXA2,
ANXA4, ANXA7, APOBEC3B, APOE, ARF1, ATG3, ATG4A, ATG4B, ATG7, ATP1A1, ATP5F1A, ATP5F1B, ATP5F1C, ATP5MG, ATP5PO, BAG4, BCKDHA, BEND5, BLMH, BRIX1, BUB3, C18orf32, C1QBP, CAD, CALML5,
CALR, CANX, CAPZB, CARM1, CAT, CBR3, CCT2, CCT3, CCT4, CCT5, CCT6A, CCT7, CCT8, CDC5L, CDK4, CFL1, CHTOP, CIRBP, CIZ1, CKB, CLIC1, CLINT1, CLTC, CLTCL1, COPB1,
COXFA4, CPSF6, CRKL, CSNK2A1, CSNK2A2, CSTB, CTPS1, CTSA, CTSD, CUL3, CYP4Z2P, DAP3, DARS1, DAZAP1, DCD, DDB1, DDOST, DDX1, DDX17, DDX20, DDX21, DDX3X, DDX5, DENND3, DGAT2L7P,
DHX15, DHX30, DHX8, DHX9, DLAT, DLD, DNAJA1, DNAJB1, DNAJC10, DNAJC7, DOCK7, DOK1, DSC2, DSG1, DSP, DUT, DYNC1H1, ECH1, ECSIT, EEF1A1, EEF1A2, EEF1B2, EEF1G, EEF2, EFTUD2,
EIF4A1, EIF5A, EIF5A2, ELAVL1, ENO1, ENO2, EPDR1, EPPK1, EPRS1, ERH, EWSR1, EXOC6, EXOSC2, EXOSC9, EZR, F7, F8, FAM91A1, FASN, FLCN, FLG2, FLNA, FLNB, FLNC, FNIP1,
FOXK1, FOXK2, FTSJ3, FUS, FYCO1, G3BP1, GABARAP, GABARAPL1, GABARAPL2, GAPDH, GART, GFAP, GMDS, GMPS, GPC6, GRB2, GRWD1, GSN, GSTP1, GTF2I, GYG1, GYS1, H1-10, H1-2, H2AC4,
H2BC13, H2BC21, H4C6, HACD3, HADHA, HADHB, HNF4A, HNRNPA0, HNRNPA1, HNRNPA2B1, HNRNPA3, HNRNPAB, HNRNPC, HNRNPCL1, HNRNPD, HNRNPDL, HNRNPF, HNRNPH1, HNRNPH2, HNRNPH3, HNRNPK, HNRNPL, HNRNPM, HNRNPR, HNRNPU,
HNRNPUL1, HNRNPUL2, HPRT1, HSD17B10, HSD17B4, HSP90AA1, HSP90AA2P, HSP90AB1, HSP90AB2P, HSP90B1, HSPA1B, HSPA1L, HSPA4, HSPA4L, HSPA5, HSPA6, HSPA7, HSPA8, HSPA9, HSPB1, HSPD1, HSPE1, HSPH1, IFIT3, IGF2BP1,
IGF2BP3, IGHG2, IGHM, IGKV1-5, ILF2, ILF3, IMPDH2, IPO5, IQCB1, IQGAP2, IQSEC1, IRS4, JUP, KARS1, KBTBD6, KEAP1, KHDRBS1, KHSRP, KLHL12, KPNA2, KRT1, KRT10, KRT13, KRT14, KRT16,
KRT17, KRT2, KRT24, KRT27, KRT3, KRT4, KRT5, KRT6A, KRT6B, KRT6C, KRT71, KRT75, KRT76, KRT77, KRT82, KRT9, KYAT3, LDHA, LETM2, LGALS3BP, LGALS7B, LGMN, LMNA, LONP1, LRRC47,
LSM2, LTV1, LYAR, MAP1A, MAP1B, MAP1LC3A, MAP1S, MAP4, MAP7D1, MARS1, MAST1, MAT2A, MATR3, MCCC2, MCM3, MCM5, MDH2, MIF, MOV10, MRPS11, MRPS14, MRPS22, MSH6, MTAP, MTHFD1,
MTHFD1L, MYBBP1A, MYCBP2, MYH9, MYL6, MYO1B, NACA, NAP1L1, NBR1, NCOA5, NCOA7, NEDD4, NEK1, NEK9, NFKB1, NIF3L1, NIPSNAP1, NIPSNAP2, NME1, NONO, NPM1, NSMAF, NUCLEOLIN, NUDT1, NUDT21,
NUP210, NUP214, NUP88, NXF1, OAT, PABPC1, PABPC4, PABPN1, PAICS, PCBD1, PCBP1, PCBP2, PCMT1, PCNA, PDCD6, PDCD6IP, PDIA3, PDIA6, PDXK, PEF1, PFN1, PFN2, PGAM2, PGK1, PGRMC1,
PHB1, PHGDH, PIP, PKM, PKP1, PLEC, PLOD1, PLOD3, PLS3, POF1B, POFUT2, POLR2A, PPA1, PPIA, PPP1CC, PPP2CA, PPP2R1A, PPP2R2B, PRDX1, PRDX2, PRDX3, PRDX4, PRDX6, PRKAR2A, PRKCI,
PRKDC, PRMT1, PRMT5, PRPF19, PRPF38B, PRPF39, PRPF6, PRPH, PRRC2C, PSEN1, PSMA6, PSMB1, PSMB2, PSMB5, PSMC3, PTBP1, PURA, PWP1, QPCT, RAB15, RAB1A, RAB33B, RAB39A, RAB7A, RANBP6,
RASSF1, RASSF5, RBBP4, RBBP6, RBM12B, RBM14, RBM15, RBM15B, RBM22, RBM3, RBM34, RBM39, RBMX, RBMXL2, RCBTB1, RCC2, RCN2, RDX, RNF32, RNPS1, RO60, RPL10A, RPL10L, RPL11, RPL12,
RPL13, RPL13A, RPL14, RPL15, RPL18, RPL18A, RPL19, RPL21, RPL22, RPL23A, RPL24, RPL27, RPL3, RPL30, RPL31, RPL36, RPL38, RPL4, RPL5, RPL6, RPL7A, RPL8, RPLP0, RPLP1, RPLP2,
RPN1, RPS10, RPS13, RPS14, RPS16, RPS17, RPS18, RPS19, RPS2, RPS20, RPS23, RPS24, RPS3, RPS4X, RPS5, RPS6, RPS7, RPS8, RPS9, RPTN, RRP1, RSL1D1, RTCB, RUVBL1, RUVBL2,
S100A11, S100A16, S100A8, S100A9, SAFB, SAFB2, SAMHD1, SDHA, SDHB, SEC23A, SEC24A, SEC24B, SEC24C, SEC61A1, SERBP1, SERPINB13, SERPINB2, SERPINB3, SERPINB4, SET, SF3A1, SF3B3, SFN, SFPQ, SLC25A13,
SLC25A3, SLC25A5, SLC25A6, SMARCC2, SNRNP200, SNRNP70, SNRPB, SNRPC, SNRPD1, SNRPD2, SNRPD3, SNRPE, SNRPG, SPTAN1, SPTBN1, SQSTM1, SRP14, SRP9, SRPX, SRRM2, SRRT, SRSF1, SRSF10, SRSF2, SRSF3,
SRSF4, SRSF5, SRSF7, SRSF9, SSB, SSBP1, SSR4, STBD1, STK3, STK4, STRBP, SUPT16H, SYNCRIP, TAF15, TAGLN2, TARDBP, TBC1D2B, TCP1, TECR, TENM3, TEX10, TF, TFG, TGM1, THOC6,
TIA1, TIAL1, TIMM50, TMED10, TMEM160, TNRC6B, TOP1, TPR, TRA2A, TRAP1, TRIM21, TRIM28, TRIM41, TUBA1C, TUBA3C, TUBA4A, TUBB, TUBB1, TUBB2A, TUBB4B, TUFM, TXN, U2AF2, U2SURP, UBA52,
UBE2L3, VDAC2, VIM, VTN, WBP2, WDR11, WDR45B, WDR77, XRCC6, XRN2, YAE1, YLPM1, YTHDC2, YWHAB, YWHAE, YWHAZ, ZCCHC8, ZNF326, ZNF638

Set: CYP2C8
cytochrome P450, family 2, subfamily C, polypeptide 8. This gene encodes a member of the cytochrome P450 superfamily of enzymes. The cytochrome P450 proteins are monooxygenases which catalyze many reactions involved in drug metabolism and synthesis of cholesterol, steroids and other lipids. This protein localizes to the endoplasmic reticulum and its expression is induced by phenobarbital. The enzyme is known to metabolize many xenobiotics, including the anticonvulsive drug mephenytoin, benzo(a)pyrene, 7-ethyoxycoumarin, and the anti-cancer drug taxol. This gene is located within a cluster of cytochrome P450 genes on chromosome 10q24. Several transcript variants encoding a few different isoforms have been found for this gene. [provided by RefSeq, Nov 2010] (NCBI Entrez Gene Database, 1558)
Link: http://www.ncbi.nlm.nih.gov/gene/1558
